Compound: BMS-986158
Species: Homo sapiens
Database: Probes & Drugs

Targets (8):
- CYP2C19 (cytochrome P450 family 2 subfamily C member 19): biochemical pActivity 5.25
- BRDT (bromodomain testis associated): inhibitor; drug target
- BRD3 (bromodomain containing 3): biochemical pActivity 8.96
- CYP2C9 (cytochrome P450 family 2 subfamily C member 9): biochemical pActivity 4.93
- KCNH2 (potassium voltage-gated channel subfamily H member 2): biochemical pActivity 4.55
- BRD4 (bromodomain containing 4): inhibitor; biochemical pActivity 8.96
- BRD2 (bromodomain containing 2): biochemical pActivity 8.85
- MYC (MYC proto-oncogene, bHLH transcription factor): biochemical pActivity 9.15
